RASD1
Homo sapiens, miEAA, miRTarBase mature

microRNAs (15):
- hsa-miR-1237-5p
- hsa-miR-139-3p
- hsa-miR-149-3p
- hsa-miR-3175
- hsa-miR-3180
- hsa-miR-3180-3p
- hsa-miR-3196
- hsa-miR-335-5p
- hsa-miR-375-3p
- hsa-miR-4488
- hsa-miR-4697-5p
- hsa-miR-4728-5p
- hsa-miR-6785-5p
- hsa-miR-6816-5p
- hsa-miR-6883-5p
